Organism: Homo sapiens
Source: Probes & Drugs

Targets (4):
- CSNK1A1 (casein kinase 1 alpha 1): cellular pActivity 5.82
- GSPT1 (G1 to S phase transition 1): cellular pActivity 5.37
- IKZF3 (IKAROS family zinc finger 3): cellular pActivity 6.05
- SALL4 (spalt like transcription factor 4): cellular pActivity 6.25

Compound: PD238909
